Organism: Homo sapiens
Source: Harmonizome dataset Pathway Commons Protein-Protein Interactions
Set type: interacting protein
Association: protein-protein associations from low-throughput or high-throughput protein-protein interaction data
Measurement: association by data aggregation

Genes (538):
ABCF1, ABCF3, ACIN1, ACTB, ACTL6A, ACTR1A, ACTR2, ADNP, AFG2A, AFG2B, AHNAK, ANAPC1, ANLN, ANXA7, AP1B1, AP2B1, AP3B1, APBB1IP, API5, APOB, APOE, APP, AQR, ARAP1, ARCN1,
ARF4, ARF5, ARFGEF2, ARHGEF1, ARHGEF2, ARID1A, ATM, ATR, ATRX, AURKA, AURKB, BABAM1, BAZ1A, BCAS2, BCL7C, BCLAF1, BLM, BRD8, BRIX1, BTAF1, BUB1, BUB1B, BUB3, BZW1, BZW2,
CAND1, CAPG, CAPZA1, CCNB1, CCNT1, CCT2, CCT3, CCT4, CCT5, CCT6A, CCT7, CCT8, CDC16, CDC23, CDC27, CDC5L, CDC73, CDK1, CDK12, CDK3, CDK9, CDKN2AIP, CHD1L, CHD3, CHD4,
CHD7, CHD8, CHEK1, CHERP, CKAP5, CLP1, CLTC, CNOT1, COPA, COPB1, COPB2, COPG1, COPG2, COPS3, COPS5, COPS6, CPNE3, CPSF1, CPSF2, CPSF3, CPSF4, CPSF7, CSE1L, CSK, CSTF3,
CTNNA1, CTTN, CUL1, DCTN1, DCTN2, DDX1, DDX17, DDX19A, DDX19B, DDX21, DDX23, DDX39A, DDX39B, DDX3X, DDX41, DDX42, DDX46, DDX5, DEPDC7, DHX15, DHX8, DHX9, DIAPH1, DIAPH3, DIDO1,
DMAP1, DNAJA1, DNAJC13, DNM1L, DNM2, DOCK1, DOCK2, DPF2, DRG1, DSP, DYNC1H1, DYNC1LI2, EBNA1BP2, EEF1A1, EEFSEC, EFTUD2, EHD1, EHD4, EIF2S1, EIF2S2, EIF2S3, EIF3E, EIF3G, EIF3H, EIF3I,
EIF3L, EIF4A1, EIF4A3, EIF4G2, EIF5B, ELAVL1, ENAH, EPPK1, EPS8L2, ETF1, ETV6, EXOC1, EXOC2, EXOC3, EXOC4, EXOC5, EXOC7, EXOSC10, EXOSC6, FANCI, FASN, FEN1, FERMT1, FHOD1, FIP1L1,
FUBP1, FUS, FYTTD1, G3BP2, GATAD2A, GATAD2B, GCN1, GEMIN4, GNA14, GSDME, GSPT1, GTF2I, GTF3C1, GTF3C2, GTF3C3, GTF3C4, GTPBP4, GULP1, HBS1L, HDAC1, HDAC2, HDLBP, HELLS, HIP1R, HIRA,
HLTF, HNRNPA0, HNRNPA1, HNRNPA2B1, HNRNPA3, HNRNPAB, HNRNPC, HNRNPD, HNRNPF, HNRNPH1, HNRNPK, HNRNPM, HNRNPR, HNRNPU, HSP90AA1, HSP90AB1, HSP90B1, HSPA12A, HSPA5, HSPA8, HSPB1, HSPD1, HTATSF1, IK, ILF2,
ILF3, ILK, INTS1, INTS12, INTS13, INTS3, IPO5, IPO9, IQGAP1, KDM1A, KHDRBS1, KIF11, KIF21A, KIF27, KIF2C, KIF4A, KIFBP, KLC1, KMT2D, KPNA1, KPNA2, KPNB1, KTI12, LDLR, LIMS1,
LMNA, LRP2, LRRC40, LRRC47, LRWD1, LUC7L2, MAD1L1, MAGED2, MAP2K2, MAP2K3, MAP2K7, MATR3, MBD3, MDN1, MED4, METTL13, MLH1, MLKL, MORF4L1, MORF4L2, MRE11, MSH2, MSH6, MTA2, MVP,
MYH9, MYO15B, NACC1, NBN, NCAPD2, NCAPG, NCAPH, NCOR1, NCOR2, NDC80, NELFB, NELFCD, NFIC, NIBAN2, NIPBL, NOLC1, NONO, NR2C2, NR2F2, NR2F6, NSF, NSUN5, NUCLEOLIN, NUDC, NUF2,
NUP153, NUP155, NUP37, OLA1, ORC2, ORC3, OXSR1, PABPC1, PABPN1, PAK1, PAK4, PARP4, PARVA, PARVB, PAXIP1, PBRM1, PCBP2, PCF11, PDCD6IP, PDLIM7, PELP1, PFKM, PFKP, PHGDH, PICALM,
PIK3R4, PKN2, PKP3, PLEC, PLK1, PLRG1, PNN, POGZ, POLD1, POLE, POLR1C, POLR2A, POLR2E, PPP1CA, PPP2R1A, PPP2R1B, PRKAG1, PRKDC, PRPF19, PRPF40A, PRPF6, PRPF8, PSMC1, PSMC2, PSMC3,
PSMC4, PSMC5, PSMC6, PSMD1, PSMD11, PSMD12, PSMD13, PSMD2, PSMD3, PTBP1, PUF60, PUM2, PURA, PWP1, RACGAP1, RAD18, RAD21, RAD50, RAE1, RALY, RANBP2, RANGAP1, RBBP5, RBBP7, RBM10,
RBM14, RBM15, RBM17, RBM39, RBM4, RBM45, RBMX, RCOR1, RFC2, RFC3, RFC4, RFC5, RIF1, RING1, RIOK1, RNF2, ROCK2, RPL12, RPL13, RPL19, RPL22, RPL23A, RPL3, RPL31, RPL36,
RPL4, RPL7A, RPL8, RPLP0, RPS14, RPS18, RPS19, RPS25, RPS3, RPS6KA4, RPS6KB2, RTCB, RUVBL1, RUVBL2, SART1, SCYL2, SEC23B, SEC31B, SEH1L, SEPTIN7, SEPTIN9, SETX, SF3A1, SF3A3, SF3B1,
SF3B2, SF3B3, SF3B4, SFPQ, SHOC2, SHROOM3, SMARCA2, SMARCA5, SMARCAD1, SMARCB1, SMARCC1, SMARCC2, SMARCD1, SMARCE1, SMC1A, SMC2, SMC3, SMC4, SMCHD1, SMN2, SND1, SNRNP200, SNRNP40, SNRNP70, SNRPB2,
SNRPD3, SNUPN, SNW1, SPTAN1, SPTBN1, SQSTM1, SRP19, SRP54, SRP68, SRP72, SRRM1, SRRM2, SRSF1, SRSF11, SRSF2, SRSF3, SRSF5, SRSF6, SRSF7, STAG1, SUGT1, SUPV3L1, SYMPK, SYNCRIP, TAF12,
TAF9, TAOK1, TARDBP, TBL1XR1, TCP1, TFAP2A, THOC1, THOC2, THRAP3, TIAL1, TLN1, TMPO, TOX4, TRAP1, TRIM28, TRIP12, TRIP13, TRUB1, TSG101, TTK, TUBA3E, TUBA4A, TUBB, TUBB1, TUBB3,
TUBB4B, TUBG1, TUBGCP2, TUBGCP3, TUFM, TWF1, U2AF1, U2AF2, U2SURP, UBA5, UBC, UBE2M, UBE2N, UBE2Q1, UBL4A, UCHL5, UNC45A, UPF1, UPF2, USP39, USP48, VASP, VIM, VPS33B, VRK1,
WAPL, WDR18, WDR33, WDR5, WIZ, XPO6, XRCC6, XRN2, YBX3, YTHDC2, YY1, ZNF326, ZNF638

Gene set: LDLRAP1
low density lipoprotein receptor adaptor protein 1. The protein encoded by this gene is a cytosolic protein which contains a phosphotyrosine binding (PTD) domain. The PTD domain has been found to interact with the cytoplasmic tail of the LDL receptor. Mutations in this gene lead to LDL receptor malfunction and cause the disorder autosomal recessive hypercholesterolaemia. [provided by RefSeq, Jul 2008] (NCBI Entrez Gene Database, 26119)
Link: http://www.ncbi.nlm.nih.gov/gene/26119
